Organism: Homo sapiens
Source: Enrichr library Rummagene transcription factors
Set type: gene sets mined from supplementary tables of open-access papers
Resource: https://rummagene.com/

Genes (22):
- GSK3B (glycogen synthase kinase 3 beta)
- RABGEF1 (RAB guanine nucleotide exchange factor 1)
- RAB3A (RAB3A, member RAS oncogene family)
- ARL1 (ARF like GTPase 1)
- RAB11A (RAB11A, member RAS oncogene family)
- LATS1 (large tumor suppressor kinase 1)
- PEX3 (peroxisomal biogenesis factor 3)
- NUP54 (nucleoporin 54)
- VAPA (VAMP associated protein A)
- CUTA (cutA divalent cation tolerance homolog)
- KPNA3 (karyopherin subunit alpha 3)
- MAPRE1 (microtubule associated protein RP/EB family member 1)
- RAB1A (RAB1A, member RAS oncogene family)
- SQSTM1 (sequestosome 1)
- GOLPH3 (golgi phosphoprotein 3)
- STX7 (syntaxin 7)
- USP4 (ubiquitin specific peptidase 4)
- RAB3GAP2 (RAB3 GTPase activating non-catalytic protein subunit 2)
- GABARAP (GABA type A receptor-associated protein)
- ATP6V1D (ATPase H+ transporting V1 subunit D)
- RAB8A (RAB8A, member RAS oncogene family)
- LAMP1 (lysosome associated membrane protein 1)

Set: PMC6044369-oncotarget-09-29162-s002.xlsx-TableS5A MYC Target functions-Unnamed 3 MYC
Study: PMC6044369
